Relations of Saccharomyces cerevisiae PAB1 in curated interaction databases, through Pathway Commons

PAB1 interacts with AAR2 (IntAct) [PMID 16429126]; ADH1 (IntAct) [PMID 16284124]; ARD1 (IntAct) [PMID 16429126]; ARF1 (IntAct/BioGRID) [PMID 11805837, 15356266]; ARF2 (IntAct) [PMID 16429126]; BUD31 (IntAct/BioGRID) [PMID 15303280, 16429126]; CBP2 (BioGRID) [PMID 22836166]; CCL1 (IntAct) [PMID 16429126]; CCR4 (IntAct/BioGRID) [PMID 16429126, 17766253]; CDC27 (IntAct) [PMID 16429126]; CDC45 (IntAct) [PMID 16429126]; CWC22 (IntAct) [PMID 16429126]; CYC1 (IntAct) [PMID 16284124]; DCP1 (BioGRID) [PMID 10944120]; DCP2 (BioGRID) [PMID 24569876]; DNM1 (IntAct) [PMID 16429126]; DSN1 (BioGRID) [PMID 21107429]; ELA1 (IntAct) [PMID 11805837]; ENO1 (IntAct) [PMID 16284124]; ENO2 (IntAct) [PMID 16284124]; ESF1 (IntAct) [PMID 11805837]; FPR1 (IntAct) [PMID 16284124]; GAR1 (IntAct/BioGRID) [PMID 16429126, 22836166]; GBP2 (BioGRID) [PMID 22836166]; GSH1 (IntAct) [PMID 16429126].
PAB1 interacts with HMG2 (IntAct) [PMID 16429126]; HRP1 (IntAct) [PMID 16429126]; ICE2 (IntAct) [PMID 16429126]; IMD2 (IntAct) [PMID 16429126]; IMD3 (IntAct/BioGRID) [PMID 16429126]; IMD4 (IntAct/BioGRID) [PMID 16429126]; KRI1 (IntAct/BioGRID) [PMID 16429126, 22836166]; KRR1 (BioGRID) [PMID 22836166]; LEU1 (IntAct) [PMID 16284124]; LSM1 (IntAct/BioGRID) [PMID 16429126, 20108977, 23222640]; LSM12 (BioGRID) [PMID 25073155]; LSM2 (IntAct/BioGRID) [PMID 16429126]; LSM3 (IntAct) [PMID 16429126]; LSM4 (IntAct/BioGRID) [PMID 16429126, 20108977]; LSM5 (IntAct) [PMID 16429126]; LSM6 (IntAct) [PMID 16429126]; LSM7 (IntAct) [PMID 16429126]; LSM8 (IntAct) [PMID 16429126]; MPD1 (BioGRID) [PMID 22836166]; MPP6 (BioGRID) [PMID 18591258]; MSL1 (IntAct) [PMID 16429126]; MUS81 (IntAct) [PMID 11805837]; NAB2 (BioGRID) [PMID 19840948, 20823268, 22683267]; NBP1 (IntAct/BioGRID) [PMID 21785410]; NHP2 (IntAct/BioGRID) [PMID 16429126, 22836166].
PAB1 interacts with NOP58 (IntAct/BioGRID) [PMID 14759368, 21558325]; NPR3 (BioGRID) [PMID 22836166]; NRD1 (IntAct/BioGRID) [PMID 16427013, 16429126]; NRP1 (IntAct) [PMID 16429126]; OLA1 (IntAct) [PMID 16284124]; ORC1 (IntAct/BioGRID) [PMID 16429126]; ORC2 (IntAct/BioGRID) [PMID 16429126]; ORC3 (IntAct) [PMID 16429126]; ORC4 (IntAct) [PMID 16429126]; ORC5 (IntAct/BioGRID) [PMID 16429126]; ORC6 (IntAct) [PMID 16429126]; PAN2 (IntAct/BioGRID) [PMID 16429126]; PAN3 (IntAct/BioGRID) [PMID 15169912, 16429126, 17595167]; PCF11 (IntAct) [PMID 16429126]; PGK1 (IntAct) [PMID 16284124]; PIN4 (IntAct) [PMID 16429126]; POP2 (BioGRID) [PMID 17766253]; PUS7 (IntAct/BioGRID) [PMID 16429126]; PWP2 (IntAct) [PMID 16429126]; RAI1 (BioGRID) [PMID 22836166]; RFC3 (IntAct) [PMID 16429126]; RFC4 (IntAct) [PMID 16429126]; RPF2 (IntAct/BioGRID) [PMID 21926967]; RPL13A (IntAct) [PMID 16284124]; RPL5 (IntAct) [PMID 16284124].
PAB1 interacts with RPN1 (IntAct) [PMID 16284124]; RPN2 (IntAct) [PMID 16284124]; RPS2 (IntAct) [PMID 16284124]; RPS20 (IntAct) [PMID 16429126]; RPS27A (IntAct) [PMID 16284124]; RRP12 (BioGRID) [PMID 22836166]; RRP8 (IntAct) [PMID 16429126]; SEM1 (IntAct) [PMID 16284124]; SEN1 (IntAct/BioGRID) [PMID 16429126, 18342605]; SIM1 (BioGRID) [PMID 9819425]; SLF1 (IntAct/BioGRID) [PMID 16429126, 22836166, 24838188, 25569619]; SMC3 (IntAct) [PMID 16429126]; SSA1 (IntAct/BioGRID) [PMID 11279042, 16284124, 23217712, 26217697]; SSA2 (IntAct) [PMID 16284124]; TAF1 (IntAct) [PMID 16429126]; TAF13 (IntAct) [PMID 16429126]; TAF6 (BioGRID) [PMID 12052880]; TAL1 (IntAct) [PMID 16284124]; TIF1 (IntAct) [PMID 16284124, 16429126]; TOM1 (BioGRID) [PMID 27552055]; TOP1 (IntAct) [PMID 11805837, 16429126]; TOP2 (IntAct) [PMID 11805837]; TPT1 (IntAct) [PMID 11805837]; TSR1 (IntAct) [PMID 11805837, 16429126]; URB1 (BioGRID) [PMID 22836166].
PAB1 interacts with UTP15 (IntAct) [PMID 11805837]; UTP20 (BioGRID) [PMID 22836166]; XRN1 (IntAct/BioGRID) [PMID 16429126, 22836166].